GO term: myosin I complex
Species: Candida albicans SC5314
Database: Gene Ontology annotations
Description: A myosin complex containing a class I myosin heavy chain and associated light chains; myosin I heavy chains are single-headed, possess tails of various lengths, and do not self-associate into bipolar filaments; myosin I complexes are involved in diverse processes related to membrane traffic and cell movement.
Identifier: GO:0045160
Parent terms: is a unconventional myosin complex
Aspect: cellular component
Evidence codes: IEA electronic annotation; ISS sequence or structural similarity

Genes annotated directly (2):
- CMD1 (calmodulin): part of, IEA
- MYO5 (myosin 5): part of, ISS PMID:12455956; IEA
